Regulon: ATHB13 binding targets (part 3 of 3)
Species: Arabidopsis thaliana
Database: Plant Cistrome DAP-seq (O'Malley et al. 2016)
Family: Homeobox
Product: Homeobox-leucine zipper protein family
GEO sample: GSM1925359
Assay: DAP-seq on native, methylated leaf genomic DNA
Peaks: 23232
Target rule: peak summit from 1,000 bp upstream to 200 bp downstream of the gene start

Genes with a peak near their start, continued:
AT1G20691, CYP87A2, AT1G11010, NTMC2T6.2, AT2G32340, AT3G19070, AVA-P4, AT5G04960, GL2, RKD1, RGL3, AT2G32600, RGL1, AT5G21100, AT1G06030, AT5G55550, AT4G14980, AT2G45610, AT1G51970, AT1G15120, ZAR1, CNGC18, AT1G14470, ABCB20, DOG1,
AT4G16150, NAC088, AT3G56540, AT5G05450, MLP31, AT2G17880, AT4G32240, UBC37, LOG6, ATPMEPCRD, AT3G51070, AT5G38314, AT1G14430, AT4G11745, SDG25, scpl2, AT5G50830, SBP1, UMAMIT22, AT4G13780, AT1G23149, AT3G47480, SPS2F, EXL4, Kin3,
AT1G52470, AT4G01895, AT3G19055, AT5G52940, BBX21, LPP2, LSU3, AT1G10740, CSY1, AT1G66320, AT1G45150, RBL4, AT5G13090, AT5G49152, CYP705A9, AT1G27110, AT5G41470, PPa4, AT1G22767, AT1G10747, AT2G21820, 5PTASE11, AT2G22930, AT5G35603, RABG3d,
AT1G68600, AT5G35120, AT4G32950, AT3G45720, CIPK18, SDH2-2, MEE62, AT2G20230, SPS2, Hsp81.4, AT2G21340, ARSK1, WNK3, AT5G61510, PR-1-LIKE, AT4G36580, AT5G42220, AT5G07420, LUP1, AT1G52440, AT2G13840, AT4G12580, AT1G14260, AT5G40590, AT2G42150,
AT3G13437, AT5G61970, RHA2A, AT5G67220, AT4G02340, MEO, AT1G15930, AT5G12120, SCRL18, AT5G39730, NTL, AT3G27050, AT4G10265, SERK1, GBF2, BETA-OHASE 1, AT3G55410, AT5G50020, ADF1, AMT1;2, ATH9, AT5G48310, AT4G14050, AT1G33470, AT1G66460,
AT2G18200, AT2G27500, AT5G25040, SRS3, TCP8, AT1G78140, AT2G01870, AT2G27710, AT5G43460, AAP8, SRF6, AT1G08032, AT3G52470, AT1G70380, AT4G34600, AT1G66110, AT1G19086, ORP4A, MIR162b, ANAC087, AT2G20619, AT2G42425, AT3G22570, SCL14, PI,
AAS, AT5G38340, EDA18, AT1G14040, ENODL12, AT1G17960, AT5G42460, PEN3, BUBR1, emb2735, AT3G18680, AT3G05410, SCRL8, AT4G39020, AT4G26990, AT5G40340, RBL12, CAM2, LTP3, AT5G01075, AT3G22600, AT3G12640, FRO1, AT4G23970, AST56,
DRIP1, emb1345, AT5G02170, AT5G60720, AT3G18500, JAL23, AT1G75300, NEK6, PAP2, SNRK2.10, AT1G79510, AT3G01730, TAF5, AT2G23120, CPK6, AT5G29624, AT1G52415, AT1G13680, LOG2, AT1G01500, cwINV6, XTH20, AT1G60590, SAG13, TCP11,
CCB1, TPK2, AT2G12400, KCS19, AT5G44705, AT2G37910, E2F3, AT1G66540, TOR, AT2G45590, UMAMIT14, AT5G22160, AT3G56270, RPT2, AT2G39390, AT5G24000, AT2G24615, PIN6, AT1G21810, AT4G19430, AT2G05220, AT4G13110, AT1G06137, AT4G27480, AT3G45252,
LYK4, AT4G25020, AT1G02630, AT5G18403, CRK37, AT3G05990, AT5G42150, AT2G48030, HAT3, AT3G53960, sks14, AT1G48730, AT3G10970, AT1G05090, AT5G42504, AT2G14850, AT3G13225, FAO3, AT5G67385, AT5G64550, AT4G22820, AT3G27520, SCRL16, HSP101, ATA27,
AT2G40620, AT4G22460, AT4G39700, AT1G64107, AT2G43255, AT1G14780, HFR1, MIR407, AT1G26880, AT1G20360, AT1G32930, LAC2, AT5G07020, AT2G03640, AT4G34910, AT5G46325, AT2G05970, CID4, AT3G61960, UCH3, DHNAT2, GAUT2, BGAL1, AT2G25520, AT2G25482,
bHLH071, AT2G38410, NAP12, AT5G52280, AT1G30795, AT3G57220, RBP47B, PUB29, AT1G77790, MAP70-5, AT5G04250, AT4G19050, AT5G44850, AT1G78476, ICR1, CASP1, ADR1, AT5G07580, AT3G23880, PEP, ABCB9, AT1G48953, ARO3, GH9B13, AT5G63080,
CBL9, AGL78, ELF4-L3, AT1G69550, XIB, AT3G03580, AT3G10185, AT3G52460, AT2G22460, AT3G11780, AT3G47910, AGP9, VPS28-2, AT3G02820, AT1G31780, AT3G43850, AT4G35030, AT2G19130, ABI1, AT5G14500, CRR7, AT59, AT3G18840, AT3G17740, AT1G53541,
AT5G26220, PHT4;5, CYP81F4, AT1G48660, AT5G54790, AT3G14185, AT1G47813, AT1G21730, RALFL27, SPO11-2, RSL4, AT3G43610, AT4G31640, AT5G50350, AT3G43490, AT3G06000, AT5G08200, ABP1, ARK2, AT4G12405, AT5G58495, RTFL20, AT5G50100, AT1G68410, AT5G47090,
AT3G17850, AT5G12323, AT4G35519, ABCB7, LHCB2.1, AT2G37650, WRKY27, AT1G04720, SIP1, AT4G14720, SDE3, AT5G48385, AT1G24440, AT2G15000, AT3G01810, AT3G28925, NAC097, AT5G26630, AT5G66650, AT5G60310, AT4G13400, AT5G05280, PTR3, AT3G02890, HB32,
AT3G04181, AT1G22480, AMT1;4, AT3G59765, AT3G59250, AT1G18290, AT1G05930, AGL98, CLC-A, CXE16, AT4G18280, GI, AT1G29870, AT1G52490, THX, TH1, DRB3, AT1G32360, RST1, AT1G52615, AT1G14590, APG9, AT1G31990, ATG13, TRFL7,
AOP1, PUM15, AT2G15010, AT5G14390, CYCP1;1, PGL4, GER1, AT3G46310, PAP19, AT1G21070, OPS, AT1G06440, bZIP2, HAT1, LCR4, RGL2, TSC10B, AT1G16858, AT3G55720, XRCC4, AT4G21580, AT3G59680, AT5G26850, AT3G61898, LCR37,
RABA1d, AT1G06060, AT3G05600, AT4G26060, RP1, AT1G26558, AT1G22065, SHN3, AT4G39840, FLS3, NEK3, CPD, AT2G43018, FTRA1, YLMG1-1, AT4G14104, AT5G17070, LCR51, AT1G35560, ARAD1, TTL3, NRPB9B, AT4G35840, AP19, AT4G27595,
AT5G37000, UMAMIT33, AT4G11860, AT3G62550, UBC8, PDIL1-3, EMS1, LCR8, CYP71B37, IAA14, ORP1B, AT1G17620, AT5G20110, AT4G39130, AT1G47278, ABCI16, AT1G26800, TPR3, BCA3, CSLB03, emb1379, AT1G78840, AT1G49210, AT1G57600, AT2G17740,
AT1G47885, KIPK, UGT78D1, THIC, AT4G35070, AT4G16770, IDD11, AT2G21850, AT5G07970, AT1G49050, AT5G10960, AT1G26620, AT3G16350, AT5G50340, AT3G23175, AT1G03890, FUT12, CCL, AT1G11920, AT5G28040, AT2G28510, AT1G03210, LCR58, AT3G12930, AT5G38500,
AT5G06730, LCR83, AT2G22790, RR3, RLP42, AT4G11930, TIM44-2, ASML2, RUXF, AT3G21755, AT3G19370, Nek7, AT1G43020, AT5G28910, AT3G18410, CSLC12, AT3G15240, AGL92, GME, AT3G14840, WES1, AAP5, AT1G59740, AT4G02120, AT2G30270,
AT1G06980, AT3G13740, AT5G15570, CIB22, AT5G53960, AT5G16090, PGR7, AT1G09010, TSM1, MAPKKK21, AT4G15730, OFP8, CCR3, AT1G57700, AT3G61420, AT3G47530, PSAK, SMT3, AT4G09860, AT5G61660, AT2G41475, AT4G22120, POP2, PCR1, MUM4,
AT3G05640, MYBC1, HDA6, PMT5, AT1G29020, CYP71A20, AT3G60328, Fh5, AT2G01250, AT2G13430, ETR2, RIC4, SUFE2, AT3G54190, GIF3, AT5G56520, TRM25, AT2G33680, APS1, NOI, STP4, LBD35, AT4G20830, AT5G35930, RHA1,
AT1G75730, OLI2, CDT1A, AT3G03510, CPN20, AT4G30350, AT4G26483, AT4G05265, ABIL1, AT3G10300, BLH4, DFL1, AT5G04030, RABG1, BTR1L, PPD1, AT1G34560, AT2G31370, AT2G46995, PBS1, MYB42, AT1G61050, AT2G02700, AT1G04880, AT1G29780,
AT1G22160, SAMTL, AT1G67325, HB31, AT1G21327, WUS, AT4G01890, EXO70F1, MLP34, AT4G20860, AT5G51030, TPS03, LTP, ZAC, AGO1, AT5G17350, SKIP2, SCRL4, AT5G46630, AUG6, CEP1, TCP20, GATL6, AT5G44590, P5CS2,
DDI1, AT1G76980, AT4G11190, MAPR3, BGLU43, MIR823, AT1G73350, AT1G75400, AT1G43000, CESA2, AT2G16505, CML23, AT1G23240, AT5G53920, MED6, AT1G78882, FAR7, AT4G32100, AT5G24870, PEPKR1, MC3, AT2G27360, AT2G42365, AT4G08395, NAC061,
AT2G24860, AT4G22770, ATTPS6, AT1G77530, AT4G15980, ARAC9, AT3G09960, AT5G52070, FAMT, AT5G01380, GATA11, SMC3, AT1G02475, AT5G57625, AT4G18070, TET8, TRFL4, AT3G20885, HVA22F, ACA9, AT2G23834, SDP1, AT5G44840, GSTU4, MEE11,
AT1G07470, AT3G26460, AT3G27100, XTH7, AT5G56530, AT2G40008, ASP3, AT1G47900, AT1G34360, NLP1, AT3G22620, AT1G67910, AT2G10931, PGL34, AT5G41690, AREB3, AT5G40645, MIR157a, AT2G25310, AT5G05300, GPP1, AT4G19645, AT1G51230, AT1G48230, AT1G65830,
NPG1, AT1G70420, CALS1, CMPG2, AT1G70880, AT3G24690, sks16, ECA2, ATMDAR2, PP5.2, AT3G06590, AT4G37280, AAH, AT5G17073, AT4G17940, MED19A, AT5G33280, ATNTT2, AT4G30060, AT5G52840, LUP5, AT1G53380, AT3G15200, AT1G22930, AT5G57785,
AT3G42160, AT1G49840, AT4G00315, TCP15, AT4G19930, AT1G28710, AT4G34540, PAN, PARP1, AT4G31790, AT1G56553, SDG4, MIR173, AT3G57420, AT1G74790, AT4G19670, AT1G80520, XCP2, AT4G01985, AT1G77815, SCA3, TRM8, AT3G01940, AT5G50170, AT1G73325,
HSFB4, HIPP25, SLOMO, GGH2, AT3G18250, UMAMIT4, AT2G47820, WRKY49, AT3G16840, UBC9, ABCI19, AT2G01480, AT5G26270, APRL6, AT5G39000, TPPF, AT1G54880, AT3G23570, AT4G23760, AT2G25150, AGP1, VSR7, AT4G10290, PP2CA, HAM2,
ACA3, AT3G04525, AT2G22941, ASG5, AT2G07120, AT2G22750, AOX1D, AT3G62200, SYP32, AT5G63130, AT2G15029, AT4G08250, AT4G28780, AT1G25988, GH3.3, AT2G35290, NDB3, AT2G38710, AT3G13880, AT1G79010, BGLU17, AT4G13992, AT2G14870, AT5G36920, AT4G16190,
AT5G64640, AT2G16190, AT3G54000, AT3G24490, AT4G03200, AT2G25964, CYP71B11, AT3G04732, AUD1, AT3G27900, AT5G41290, GLYI4, AT3G61500, ORP3B, AT5G40720, AT1G62863, VIK, OVA6, AT1G32620, AT2G34200, AT5G53610, AT4G33710, AT1G42430, AT1G52695, AT4G23895,
AT2G17300, AT5G04440, AT1G09245, PUP3, AT1G76110, AT5G64980, AT4G13040, AT2G20463, AT1G11572, Prx37, AT2G28970, CID3, RFR1, AT1G49360, AT3G45950, AT2G21220, PUB25, AT2G27770, AT4G12432, TAF12, AT3G01324, AT2G30940, CIPK17, LCR42, AT3G13560,
AT3G22970, PUP11, AT1G80170, AT4G32030, AT1G15010, AT4G35410, AT5G09460, AT5G07820, AT3G47580, AT5G49990, AT3G23690, AT1G62210, AT2G35280, HVA22C, NIP5;1, AT3G46500, AT4G10220, AT1G11370, CSLB01, AT3G55573, AT4G00780, AT5G02710, AT1G22230, AT3G10200, HWS,
AT5G44250, AT1G70250, AT5G15820, AT3G61290, PYL1, ARG1, OBP3, RD19, AT5G43930, AT3G22240, AT1G59453, UPL2, TPPD, AT4G27680, AT4G34695, AT3G52530, XRI1, AT1G24060, SNC1, AT5G28050, AT2G18910, AT3G54830, AT2G35470, AT5G20550, HEMG2,
ACHT2, AT2G30350, AT2G44290, AT1G60690, AT3G50120, ADT2, AT2G46490, AT4G33640, AT1G07750, AT2G20100, AT4G37950, AT2G15610, LCR26, AT5G67430, AT1G68570, AT1G73570, MIR2111a, LSH3, AT1G78310, BBX14, AT1G02490, NSP2, AT3G28790, PFK7, HKL3,
AT4G39580, AT1G61660, AT4G29035, AT1G76955, AT4G31330, ERD2, scpl28, AT3G26240, RRTF1, AT1G03990, HVA22D, AT3G62730, AT2G03822, AT2G10602, AT5G04840, AT2G41445, AT2G39960, DAR3, PUX2, AT4G25250, AT1G55360, AT3G15605, AT4G28330, AT3G04860, AT4G08151,
AT2G24960, AT4G16380, AT2G46040, HDK, AT3G28690, AT3G03852, AT4G32378, RXF26, DEG12, AT3G43980, AT1G73200, AT3G54070, AT2G43480, AT1G54980, AT1G63410, PGPS2, AT3G27825, ATMAP4K ALPHA1, AT2G10608, mtLPD2, MYB117, GALS2, ATP-PRT2, bZIP48, TGA1,
AT4G39830, PKL, AT2G22420, GEX3, AT1G20970, AT3G47630, NTF2B, CYP89A7, AT1G53690, UMAMIT46, HB-3, AT1G19190, AT2G42660, IAA1, MYC4, AT1G59865, LZF1, AT5G20885, SERAT3;2, AT2G25950, mtACP3, AT5G19875, RFL1, MYB21, UBC3,
AT1G65240, AT3G28410, AT4G22785, PIS1, PRR1, AT5G37740, AT3G46260, ROC3, DND1, AT3G05920, NAC095, AT5G24650, AT1G28750, WAT1, AT1G06620, AT1G31163, AT4G01090, GIP1, CVL1, AT4G22750, AT3G28520, MPPalpha, ADAP, AT1G17330, AT1G24577,
PME3, AT1G19680, AT5G46900, SEX1, AT1G78060, AT4G00872, 5PTASE13, AT2G14710, AT5G05710, ALDH3H1, AT3G15870, AT5G39010, AT1G78260, AT1G47470, RUG2, AT1G26797, AT1G14770, RWA1, AT5G27440, AT3G49830, AT3G50800, LCR45, AT4G33820, AT3G49305, CYP706A1,
AT3G20610, EDA11, AT4G11000, ERD6, AT3G05165, ATG8D, AT4G09160, ACA7, AT3G52480, AT2G43260, AT2G40630, RGF7, AT3G56230, AT2G17590, AT1G06990, AT4G02250, AT1G26290, AT5G53540, AT5G54400, AT1G61750, AT1G63720, AGL86, ZCF37, AT4G10730, AT3G14880,
RLP11, AT3G13277, UNE12, AT2G48060, AT2G03370, AT3G63210, TYRDC, BRI1, HDT4, AT3G53400, AGP14, AT3G28440, AT3G48950, AT1G18820, AT2G37035, SCL33, AT2G40600, AT5G65300, APK2B, AT1G78640, AT1G35250, DFC, AT5G57123, AT4G27190, NPC1,
AT1G24220, LCR34, AT3G48380, CLE14, AT3G45630, AT5G03990, AT5G14330, MYB109, AT1G27670, AT1G72080, AT1G20250, AT1G61920, AT3G58590, CYP710A3, AT1G04780, AT5G05360, AT3G15518, GDH3, AT5G02615, AT3G26880, AT1G30870, HCF153, OFP5, YUC10, AT2G33390,
TOM20-2, ORP1C, AT1G48490, NAC038, ANK1, QS, AT5G53480, AT3G54800, SOG1, IDH1, PP2A, YUC8, DEAR3, AT1G03700, AT4G11990, HHP4, FBS4, AT1G60913, ALMT12, AT1G26400, AT2G27390, ST4C, GLL22, ABCG10, AT4G03290,
AT4G23040, UGT84A2, AT2G18162, AT3G54550, AT2G35208, RLP5, AT2G37440, AT2G14910, AT5G62623, AT4G34810, AT4G16970, JAZ3, AT1G02952, AT1G10586, AT5G11830, NRAMP6, ACA2, CLE6, SPL3, AT4G17140, BSK2, CNGC12, AT4G13968, CSLA03, AT5G57670,
AT5G36210, RXF12, AT5G47620, AT5G28090, AT2G03550, AT3G04180, AT4G10210, AT3G61240, AT5G58520, AT4G22233, AT1G63430, AT3G10035, AT1G74320, PDH-E1 BETA, AT1G78560, AT3G62620, AT5G11940, AT3G10974, AT5G02000, AT4G25800, AT5G25950, AT1G44120, AT1G51830, AT4G14930, VIM1,
AT5G53570, AT3G28510, PRP4, AT3G22150, AT3G14595, AGL38, AT5G05310, AT1G69710, AT5G41270, PKS1, WRKY6, AT4G17790, AT1G53100, AT5G67130, BGLU22, AT4G01580, OXP1, WPP3, APX1, EXPA9, LRL3, RSH1, AT2G15292, TRM21, AT5G55508,
AT3G49210, AT2G33180, AT1G23052, AT5G06770, MEE21, AT2G41970, AT4G03420, AT3G05905, AT5G60380, CRC, AT3G46470, AT1G10588, AT1G22320, EXPA7, AT5G18400, AT2G31218, IRX14-L, AT2G39870, PAP25, FAB1, AT3G51720, AT1G08165, AT1G58120, NUDX15, GolS3,
AT2G18370, TTG1, PDE327, VND1, AT1G15540, AT5G43870, P5CS1, AT3G17500, SOT17, AT5G55960, AT4G14820, AT4G19940, AT3G02810, AT1G64380, AT2G20595, PnsL4, BPC6, AT3G16895, AT5G43620, AT4G12670, AT5G10400, AT1G62330, AT1G51900, TCX2, AT1G08940,
AT3G58030, AT1G30690, AT2G43261, AT5G56670, AT2G43580, AT5G66050, AT3G23750, AT3G09505, SWEET12, AT5G19230, AT5G64320, AT4G01260, AT4G33310, EXPA25, AT1G31050, MYB81, LCR3, AGD13, AT2G11910, AT3G09735, AT5G54540, NAT12, AT3G25013, KING1, AT5G63230,
AT3G16370, AT5G42405, AT3G23605, AT5G12050, AT2G06090, AT2G01710, AT5G51740, AT1G77290, NADK2, AT1G67510, RPT6A, CYP705A33, AT2G29860, AT5G51340, cycp3;1, DPA4, ATSYP24, AT3G55550, AT5G15780, NQR, AUF1, IDL1, AT5G14480, ACA5, AT5G27770,
AT2G16980, AT5G45540, AT4G09647, AT1G67590, AT3G13120, LDOX, RGXT1, AT5G26790, AT3G23145, AT5G47070, AT3G25840, ACHT5, AT5G07710, AT4G38900, MIR393a, AT4G14060, AT2G44380, CYP706A5, AT5G42235, UBC17, HSP17.4, AT5G09461, CNGC17, AT1G51850, AT3G52030,
eIF6A, AT2G18680, AT2G44175, SWEET8, AT3G15530, AT3G05950, XBAT32, AT4G17260, AT3G26100, FUS12, TIP3;1, AT2G01818, AT4G10450, RALF1, FUM2, LCR76, AT4G11430, mtLPD1, AT4G18823, SHM1, ARL2, AT3G15700, GSH1, CPL3, TGA3,
AT3G01085, GRF2, PSBR, GRF8, EGL3, AT5G07322, AT4G10600, AT3G45800, AT1G18340, AT1G63520, REV1, AT5G06800, AT2G44600, NRPB6A, AT1G33950, EP1, PEPR2, AT2G23171, AT1G22190, AT2G40560, AT5G05250, AT5G40600, GGT1, AT3G24790, TFL1,
FLA1, AT1G50970, MGT10, PHB4, AT3G03272, AT1G70120, AT5G63180, AT2G18600, AT3G01202, EXO70E1, AT1G76670, ABCG23, AT5G65240, AT4G11610, AT3G55520, MYB96, AT3G29630, AT1G64470, BRD4, SOBIR1, MYB86, AT2G22070, EXPA6, CYP705A5, AT3G16900,
NdhS, TBL14, AT4G08485, NAC074, AT4G02420, AT5G62460, AT3G20966, AT5G01230, AT3G01890, DES-1-LIKE, ckl4, MYB45, PDIL1-2, GSTU6, MMH-1, AT1G25480, ERCC1, AT2G46890, EXL6, AT2G19400, AT5G44578, AT5G23510, AT2G02840, AT5G49000, AT5G61370,
AT2G07020, PEPR1, MIR826a, SP1L5, AT1G49290, G6PD5, AT2G27800, GPAT8, AT1G02810, AT2G16050, AT2G07190, AT3G24216, AT1G09320, AT2G46640, HAB2, AT1G08315, AT3G22180, AT1G78480, AT1G67480, AT1G33810, CAX2, FAR1, LGO, TRM26, AT4G37225,
CDC6, AT5G15190, MCM10, AT5G44580, UMAMIT36, TGA10, AT2G35040, CAT8, AT1G11710, NET4B, AT1G64530, AT3G01880, AT5G55505, AT1G24030, AT5G53486, AFP1, MGP1, CYP72A9, AT3G10310, AT1G65000, AT5G45210, AT1G51310, CKL6, AT2G29660, AT4G12360,
AT3G21490, AT1G27008, AT5G26622, AT1G19840, AT3G54570, BPC3, PMSR2, PDF2, AT1G27565, AT1G49750, AT1G12010, AT5G02140, AT1G60545, AT1G15620, AT4G14990, AT2G28490, AT1G60420, AT1G53025, AT1G20310, TEJ, CYP708A3, AT5G20030, BMY3, LCR46, ENODL8,
ERD2B, AT4G22170, NAC003, PUB39, VIIIA, AT4G14746, AT4G10860, AT5G41350, AT3G29720, AT2G17160, AT3G03350, AT3G56260, AT2G03980, AT5G56460, AT2G25560, PRF4, AT3G51640, SCPL11, AT2G40530, CRK10, AT5G39630, AT5G10990, AT3G30280, EXPA17, AT1G28700,
AT1G31920, AT4G04880, AT5G52050, AT3G48230, AT1G18130, PPT2, POLH, AT2G04080, AT5G15815, PK1B, AT5G01542, CSLD6, AT5G44390, AT5G62780, AT1G79150, AT4G30230, NUDT17, AT3G45955, APO3, AT4G39050, ChiC, EXO70H1, AT1G70190, TRFL9, AT1G59885,
AT5G48730, AT3G02030, AT1G43040, AT5G08110, EMB3136, CYP71B20, NAC090, AT5G20736, AT5G01800, AT1G55240, LCD, AT2G47340, AT2G22760, AT4G26630, AT5G18980, AT3G26550, AT2G29452, NST1, cPT5, AT2G11778, AT5G61570, SIP4, AT4G17975, AT2G05410, CYP91A2,
AT5G19095, AT3G13130, BRK1, LUL3, KAN, AT1G27850, AT2G43720, LSU1, AT5G19270, AT2G32905, U3B, SAY1, TBL22, SRT2, SULTR3;2, AT5G04120, GH9B7, ERF14, AT4G19750, AT4G15053, AT1G61095, BAM7, FLN2, NAC050, NGA4,
AT5G51380, AT1G17010, AT1G30080, AT3G49900, HSFA1D, AT1G57906, AT1G32740, AT5G23520, AT3G03880, ARF16, AT5G27340, VLN4, NAC2, AT3G60670, AT4G04790, AT3G30320, AT5G64380, AT5G43740, AT4G32760, GONST4, AT5G01990, AT1G70770, LBD32, DML2, AT1G06540,
AT1G35660, AT5G11220, AT1G28580, FUS9, AT5G45730, AT3G13660, AT1G55760, AT1G43580, AT1G20070, AT3G22968, AT2G42100, ACD5, AT4G15960, PP2A-4, AT3G24210, AT4G17998, AT1G49030, CER3, AT1G76810, LBD14, PCME, AT1G53180, AT1G52750, EML2, AT3G48205,
AT1G76050, AT4G19112, AT3G05602, MUR1, ACBP4, AT2G18010, AT1G22570, ATL8, TPS21, AT4G18000, UBP16, AT1G24430, MAKR4, ABCF2, AT4G11270, AT2G21210, MT3, AT5G50040, GSTU28, XYP2, AtMYB103, AT5G55350, AT3G03550, AT1G76480, AT5G65370,
AT2G37730, MIR166g, CID6, AT4G17470, AT1G01540, LSM1B, LAC7, ROPGEF5, AT3G07310, RAC10, AT5G47970, AT3G12730, CIB1, AT1G55270, AT1G54775, MMZ2, TUB2, AT1G24300, SULTR2;1, HPR3, HYL1, AT5G65100, AT5G04020, ABCB17, MAP1C,
AT1G64920, DRP3A, AT5G26890, FLA13, AT3G22800, AT2G30615, OTP82, AT5G47390, NF-YB7, AT2G35050, AT5G44360, AT5G01881, AT1G70150, AT1G30830, AT5G43420, AT5G41400, AT3G30840, PRA1.H, AT2G30230, AT3G49744, AT5G28442, AT4G30410, AT1G33070, ATR2, MLO4,
PSI-P, EMB2024, HYD1, AT2G37200, CYP705A12, ROF1, AT5G16453, PIP1C, AT1G30070, AT3G04920, TBL2, RABA6a, AT5G46890, AT1G69825, AT3G06210, WRKY17, ABCB29, AT3G22845, AT4G36268, HERK1, AT1G64385, AT3G52565, AT2G05830, CYP78A7, AT3G14250,
DOF4.4, AT5G54350, TBL6, AT3G32150, SUVR5, AT1G48870, TBL33, AT3G05440, AT5G14230, AT3G07320, VTI13, GCR1, AT5G63065, AT1G63590, AT1G58230, GSTU19, AT3G56600, DPE1, AT3G07510, TPST, TRXF1, AT4G23110, XTH2, BUD2, AT5G48420,
AT4G31140, FUT5, AT2G05790, AT2G04063, SSL2, AT2G33490, OHP, AT2G28080, AT5G63220, AT1G50070, OTP51, AT2G10020, HCA2, AT5G63120, AT3G61700, CYP71A12, AT1G33250, AT1G79710, AT5G26740, GAPC2, AT3G51660, TAT3, AT2G38000, ECT5, AT5G65650,
AT4G32480, AT5G65207, AT3G15040, AT1G08900, AT1G15002, AT2G28990, AT5G01365, AT5G08760, CYCP4;1, AT1G75800, AT4G31340, AT3G30391, AT4G39170, AT5G65360, AT2G29250, AT3G09160, AT2G45290, AT2G05250, AT2G24230, CYCA3;4, AT5G02580, AT1G15090, ATP5, AT3G07660, NF-YA9,
AT3G50730, AAE12, AT4G16695, ABCG35, AT5G27930, AT1G71850, APK2A, VEP1, MOB1-like, CID9, HOT5, SUS6, AT1G69572, TPL, HHP2, AT4G29440, AT2G42990, AIR9, AT4G33700, LOS1, ASP4, AT5G47455, AT5G65910, AT3G27610, ERF8,
ATUBC2-1, AT5G14720, PARVUS, DGR1, GATA3, AT3G50290, CM1, AT3G07940, AT3G52390, GSL1, SOB3, AT3G29033, TUB1, AT3G20920, AT3G58090, AT3G46990, AT3G54120, AT1G32690, ACL, EDA32, PUB18, AT2G36430, ckl5, AT1G23350, AT1G72600,
MIR163, AT1G58400, AT5G65205, AT2G14060, LAF1, PAL1, CAF1a, GATB, AT3G62499, WOX10, NLA, HTA13, AT1G47389, AT1G26796, AT5G24760, ELI3-1, UGD1, AT5G18260, UMAMIT32, SAH7, AT3G11100, RR23, LCR73, AT5G23900, AT3G12390,
AT2G36815, AT2G28315, AT4G33985, AT3G16180, CYP71A24, AT2G25409, AGP24, AT3G06180, AT2G20465, TPPC, PAP18, AT5G18130, AT3G02740, AT5G40630, GB2, AT2G20060, AT4G38690, AT2G46930, GATL5, SMG7, TOPP8, scpl40, RLP31, CSLB04, AT2G36930,
AT5G67550, SDR4, AT4G25770, AT2G36940, AT5G25030, AT5G62370, FSD2, AT5G43000, AT4G23530, PGSIP5, WRKY31, AT1G53039, AT1G16950, HYR1, YUC4, AT1G32730, PUM8, AT5G22791, AT5G50760, AT2G47360, AT3G51210, FLS5, AT4G01140, EFE, PP2-A8,
AT3G62735, STIPL1, AT2G16240, FBL17, AT2G23690, AT5G11240, AT5G19340, AT5G61290, AT2G32240, AT3G17155, AT1G51805, EMB140, AT1G34392, AT5G35970, PIN8, AT1G13630, AT3G10900, GEX2, AT5G56890, AT5G41750, AT1G24130, AT2G31740, PSRP6, AT3G17350, AT2G02720,
AT2G41120, AT3G45440, AT1G29830, AT2G26790, AT2G41178, QWRF2, AT3G29034, AT1G52460, AT5G42690, BIP3, AT5G49900, AT3G16660, WRKY45, MIR857, AT1G69450, AT2G21550, AT4G33730, HA3, AT5G05282, AT1G15610, AT2G37370, AT4G04580, AT5G59100, AT5G06280, GLU1,
AT5G14920, AT3G10240, AT1G09935, AT1G23150, AT3G20930, AT2G31560, NOF1, AT3G11800, AT4G23432, AT3G05727, AT5G08391, FBS1, BIL4, TDT, BIR1, AT1G14048, AT1G64370, AT1G02660, ABCG37, AT3G50810, AT5G11080, AT2G15770, AT1G63960, AT2G45460, ACA8,
AT5G52730, AT4G32270, FLA12, NPGR2, AT3G26920, RCD1, DREB2B, AT5G51105, AUF2, AT1G75370, AT5G66960, TBL15, AT2G31862, AT5G45650, NPC3, PSD2, AT4G13230, AT5G47550, SIP2, AT2G25185, WLIM1, LUP2, AT5G52160, TTL1, PIP5K1,
AT3G01750, AT3G54240, AT2G43860, SNZ, AT1G03290, OFP13, AT3G53360, AT4G17612, CBL2, RBE, CYP96A4, CYP714A1, CXE17, FMO GS-OX4, GGPS3, AT3G26450, MAPKKK16, AT2G36325, AT5G35180, AT5G45475, CRK40, arpc2b, AT2G04920, AT4G15970, AT1G05870,
BRXL4, AT5G03600, AT1G01840, TIC55-II, OMT1, PLIM2c, AT4G19450, CYB-1, AT3G61920, AT5G38710, AT2G16385, AT2G25420, AT3G50280, AT3G56200, EME1B, AT1G57790, HB2, AT5G16700, AT4G28930, SGT1B, AT2G45710, PDCB1, AT3G25260, AT4G05632, AT1G32950,
AT1G53600, AT4G24140, RFO1, AT1G32190, UXS5, AT5G27820, SIGE, XIC, AT4G04360, CPK9, PP2-A7, HB34, AGL53, AT3G16432, AT3G01950, AT5G53720, AT1G80245, emb1273, AT4G24760, MIR169d, AO1, AT1G09794, RRA3, SOS2, ZIP12,
AT1G78150, AT1G74940, AT2G05500, AT4G19860, AT5G32470, CAD9, AT4G02170, AT4G05090, AT5G13070, SSL4, AT5G46100, AT1G26680, AT3G28321, AHP1, AT3G08030, AT3G15810, LAG13, AT3G24465, AT2G36260, AT1G01930, AGL42, AT3G24420, AT1G37162, AT1G80200, AT5G10210,
AT2G44925, AT3G51700, AT1G14990, GLR2.3, AT1G08170, AT4G09520, AT1G73510, SHA1, AT3G45570, AT5G16120, AT4G14650, AT3G25210, MS2, AT5G24600, AT1G77280, ENT7, CAD5, AT1G74510, SRO3, AT1G44030, AT5G57340, AL5, GT2, OBP2, AT5G06660,
PYL2, AT2G12462, SPR1, AT1G76270, GH9B12, AT4G19980, AT3G23840, ZCF61, AT1G07460, AT5G38170, AT1G10000, ARAB-1, NF-YA6, CYP86A7, AT5G39471, AT1G69910, FRK1, AT1G24620, CK1, AT4G01925, AT1G78020, AT5G01720, AT4G33150, AT3G58240, AT2G15020,
AT5G59140, AT5G57610, AT3G26610, AT3G47380, AT1G04810, AT2G30700, AT5G54150, AR401, TLP1, AT5G61340, AT1G59950, AT1G26771, AT5G08240, AT5G59020, AT3G15760, AT3G27490, MRH1, PDLP6, AT2G36570, AT5G59450, AGL24, AT5G28052, AT4G23350, YSL2, AT4G10603,
AT5G36080, UGT73C1, AT5G39470, CYP712A2, AT4G39363, AT4G16220, DRNL, AT2G10440, PBB1, ARASP, AGO4, AT4G09190, AT2G27180, AT5G49780, CDPK1, GH9B10, EDA16, AT1G31040, TRM19, AT5G09462, AT1G52050, ARI14, FIO1, AT3G32040, AT3G44091,
CHL, AT5MAT, AT3G59430, AT3G32980, AT5G51800, AT3G24040, AT2G15320, AT5G54585, AT1G50630, AT2G05914, LAS1, ELP1, AT4G16070, AT3G20800, AT1G59835, AT3G55590, AT5G23830, AT1G78810, PDE135, AT4G31930, NPH4, NFU1, MKS1, SSI2, AXR3,
AT1G76820, AT1G60460, NF-YC6, GBF6, ICK5, SK32, XTH24, BGLU21, GLR2.1, AT2G01023, AT1G23970, FBH4, RTFL6, ELP, AT5G09960, AT5G45973, RABG3E, AT5G53020, RAD51B, AT5G45640, AT3G25610, AT2G33830, SAUR21, ATXR2, AT3G11760,
AT2G36780, AT2G31490, AT5G11880, AT3G51010, AT2G07240, AT4G16360, UBP3, AT4G37020, AAP6, tny, AT4G29690, CHX16, AT3G26930, AT4G08028, AT1G75530, AT3G44718, AT1G77525, DPMS2, PEX6, MSBP1, AT1G43765, AT1G19170, AT3G63460, AT2G24170, SAP,
RVE2, AT5G17720, AT1G06330, PAA2, scpl20, AT2G32795, HIR1, DAF1, AT1G03740, AT2G39518, PMEI1, AT2G40270, NRT1.1, AT3G29036, AT3G21960, AT3G05860, MYB74, AT2G46535, AT4G20470, AT3G61790, CAT1, MYBL2, AT4G23390, LTP4, AT2G33175,
AT1G63310, AT3G53770, AT1G60200, AT4G21630, AT5G25310, AT4G32290, AT5G42660, AT1G11410, AT3G13430, CPFTSY, Iqd4, NAC011, AT1G72200, AT5G62770, UGT72E2, AT1G68160, AT4G13220, AT3G20655, AT5G10190, SBT3.5, COR413-PM2, AtIPCS2, AT1G06590, AT1G19110, AT3G26390,
AT5G38750, APRR2, AT4G14620, NRT2.3, CAM6, AT5G15670, AT3G09020, AT2G17320, AT5G46600, PIP1B, AT3G14075, AT4G34960, AT5G54830, AT3G18930, MPK1, UGE1, AT1G72570, AT2G17410, MYB66, AT5G24155, XTH1, PUB9, AT2G26730, ALDH2B7, TOPP5,
AT3G24060, AT1G64710, ABCG13, AT5G64343, AT1G02080, AT3G21940, FLA16, AGL91, THA2, AT1G79100, AT2G43160, IQD27, AT1G20720, CBF2, AT1G55550, ABCC4, AT3G28640, AT1G12390, SCR, ZIGA4, RABA1e, AT2G19340, AT1G57850, HCF101, AT1G11440,
AT4G29620, AT3G29070, AT5G65880, ANT1, AT1G35330, AT5G22560, ELF9, CES101, MIR866, AT5G52760, AT5G48605, ECT1, ANNAT7, AT5G15180, UK/UPRT1, AT2G20280, AT3G58570, MLP28, ORA47, AT2G18490, AT5G48050, GSK1, AT5G18310, AT1G66250, AT3G51950,
CYP71B4, AT3G44940, AT1G73970, AT3G27360, AT4G18395, AT3G55290, AT5G26300, AT5G38270, AT1G53110, AT4G08176, AT1G07650, AT1G51402, AT1G65484, AT3G23170, AT1G23950, AT4G03635, AT5G52030, AT5G22140, AT4G14290, AT1G11550, BETA-VPE, AT4G12545, AT5G20820, AT1G18460, AT3G23310,
AT2G23230, NAS3, FRB1, AT5G18590, AT5G52710, AT1G69190, AT4G17520, AT2G26110, AT4G17830, MAN2, AT4G35880, AT3G49000, RAN1, TCP3, AT4G34380, NAC3, RIC3, AT5G42350, AT5G11225, ADR1-L3, RFNR2, AT4G17215, AT1G66900, AT1G52820, AT5G43960,
AT5G58280, AT1G15015, AT2G21187, AT1G54217, AT2G10921, AT1G05380, AT4G15160, AT1G31310, AT5G47900, AT1G51910, YY1, LCR24, AT1G48700, VSP1, NPR1, PLC9, PIP5K9, AT1G31660, CH1, AT3G45700, AT5G15060, AT5G46070, LAG1, EDS5, CCB3,
PUM4, PSB28, AT4G14145, AT5G13660, YUC3, PAP3, AT5G21060, AT1G07190, AT2G35070, AT5G48175, AT4G25315, HO4, OCT4, PAPP2C, AT4G01400, AT2G47330, NRPB8B, TDR1, emb1441, AGAL1, AT3G27180, AT5G55410, AT2G20210, TBL41, SKIP16,
AT2G23520, AT5G60800, AT3G50690, AT1G06135, PTM, AT3G59020, AT1G63340, MYB11, AT4G10480, AT4G00300, RGP2, TADA, ATHXK4, AT5G15270, CNGC7, AT5G67620, AT1G09710, PER64, AT4G16630, CYP71B25, CID7, PPR40, RABB1a, AGG3, AT5G09580,
TIM10, SDHAF2, AT5G55770, AIG2L, WRKY53, AT5G05050, AT5G01710, AT3G45680, FUT4, AT2G25770, emb1211, AT3G01310, AT5G14790, AT1G30130, HY2, AT4G02005, NSH5, AT2G16860, ACS, AT3G21080, SOL1, AT1G48530, PAP15, AT1G77700, AT1G70518,
SEC1B, AT2G33780, EXO70D2, AT5G16140, IQD24, SARK, AT2G40390, RABC2b, PROPEP3, GASA5, AT4G36170, BFT, AT4G05490, AT1G62050, AT4G30460, MEF22, AGL79, LOX4, CP12-3, AGD9, AT1G68630, AT2G04675, ALDH3I1, PFN2, ARA-2,
LON4, AT1G22200, AT1G58310, AT1G68420, AT4G39745, AT5G57770, AT1G77640, NIT2, AT5G04860, TOC64-III, AT4G29033, AT3G51710, ERD9, PKT4, JKD, AT1G08750, AT4G01130, AT1G75388, AT5G23640, AT2G43320, AT3G04560, AT5G16920, AT1G13609, AT4G37810, AT2G27950,
LCR69, AT4G26210, AT3G13370, AT1G75880, MSRA5, AT3G15770, HAT9, AT1G64910, AT1G21864
